Organism: Caenorhabditis elegans
Source: WormBase anatomy annotations

Genes expressed here (1):
- lin-29 (C2H2-type domain-containing protein;Zinc finger transcription factor lin-29): WBPaper00003403

Structure: B.arpp
post-embryonic cell of pedigree B.arpp, only present in males.
Identifier: WBbt:0007827
Parent terms: is a post-embryonic cell
